Organism: Homo sapiens
Source: Human Phenotype Ontology gene annotations

Genes with this phenotype in their diseases (1):
- AHDC1 (AT-hook DNA binding motif containing 1): AHDC1-related intellectual disability - obstructive sleep apnea - mild dysmorphism syndrome (OMIM:615829, 1/1)

Further genes annotated to more specific terms (4):
- AIFM1 (apoptosis inducing factor mitochondria associated 1)
- DHRSX (dehydrogenase/reductase X-linked)
- GREB1L (GREB1 like retinoic acid receptor coactivator)
- USP48 (ubiquitin specific peptidase 48)

Phenotype: Abnormality of the cochlear nerve
Any anomaly of the cohclear nerve, which is the part of the vestibulocochlear nerve that is responsible for transmitting auditory signals from the inner ear to the cochlear nuclei within the brainstem and ultimately to the primary auditory cortex within the temporal lobe.
Identifier: HP:0011396
Parent terms: is a Abnormal inner ear nerve morphology
Child terms with annotated genes: Cochlear nerve hypoplasia (2); Cochlear nerve aplasia (2)
